# PMC9133742-Table1.XLSX-RRA 1 5-Down

Organism: Homo sapiens
Source: Enrichr library Rummagene signatures
Set type: gene sets mined from supplementary tables of open-access papers
Resource: https://rummagene.com/

Labelled down (75):
- ADAMTS9 (ADAM metallopeptidase with thrombospondin type 1 motif 9)
- ATP1B3 (ATPase Na+/K+ transporting subunit beta 3)
- BHLHE40 (basic helix-loop-helix family member e40)
- CCL11 (C-C motif chemokine ligand 11)
- CCL13 (C-C motif chemokine ligand 13)
- CCL2 (C-C motif chemokine ligand 2)
- CCL8 (C-C motif chemokine ligand 8)
- CDC7 (cell division cycle 7)
- CDCA2 (cell division cycle associated 2)
- CENPN (centromere protein N)
- CENPV (centromere protein V)
- CHAC2 (ChaC glutathione specific gamma-glutamylcyclotransferase 2)
- CHI3L1 (chitinase 3 like 1)
- CHMP4B (charged multivesicular body protein 4B)
- CHMP4BP1 (charged multivesicular body protein 4B pseudogene 1)
- CNN1 (calponin 1)
- DHRS7C (dehydrogenase/reductase 7C)
- DRC9 (dynein regulatory complex subunit 9)
- ERFE (erythroferrone)
- ETNPPL (ethanolamine-phosphate phospho-lyase)
- FAM167B (family with sequence similarity 167 member B)
- FCGBP (Fc gamma binding protein)
- FOSL1 (FOS like 1, AP-1 transcription factor subunit)
- FOXD1 (forkhead box D1)
- IL17RB (interleukin 17 receptor B)
- IL6 (interleukin 6)
- KDM4C (lysine demethylase 4C)
- KLHL25 (kelch like family member 25)
- LIF (LIF interleukin 6 family cytokine)
- LIPG (lipase G, endothelial type)
- LMCD1 (LIM and cysteine rich domains 1)
- LTF (lactotransferrin)
- MELK (maternal embryonic leucine zipper kinase)
- MYH6 (myosin heavy chain 6)
- MYOT (myotilin)
- NAMPT (nicotinamide phosphoribosyltransferase)
- NGLY1 (N-glycanase 1)
- NUDT4 (nudix hydrolase 4)
- PCDHGA8 (protocadherin gamma subfamily A, 8)
- PCSK1 (proprotein convertase subtilisin/kexin type 1)
- PDLIM4 (PDZ and LIM domain 4)
- PLA2G2A (phospholipase A2 group IIA)
- PLP2 (proteolipid protein 2)
- PLPP2 (phospholipid phosphatase 2)
- PNP (purine nucleoside phosphorylase)
- PPP1R14B (protein phosphatase 1 regulatory inhibitor subunit 14B)
- PTX3 (pentraxin 3)
- RARRES1 (retinoic acid receptor responder 1)
- RDH10 (retinol dehydrogenase 10)
- S100A3 (S100 calcium binding protein A3)
- S100A8 (S100 calcium binding protein A8)
- SELE (selectin E)
- SELENOO (selenoprotein O)
- SEMA4B (semaphorin 4B)
- SEMG1 (semenogelin 1)
- SEMG2 (semenogelin 2)
- SERPINA1 (serpin family A member 1)
- SERPINA3 (serpin family A member 3)
- SERPINB1 (serpin family B member 1)
- SETDB2 (SET domain bifurcated histone lysine methyltransferase 2)
- SLC22A4 (solute carrier family 22 member 4)
- SLC2A14 (solute carrier family 2 member 14)
- SLC2A3 (solute carrier family 2 member 3)
- SLC2A6 (solute carrier family 2 member 6)
- SOCS3 (suppressor of cytokine signaling 3)
- TAPT1 (transmembrane anterior posterior transformation 1)
- TMEM158 (transmembrane protein 158)
- TMSB4X (thymosin beta 4 X-linked)
- TUBB2B (tubulin beta 2B class IIb)
- UGCG (UDP-glucose ceramide glucosyltransferase)
- VMP1 (vacuole membrane protein 1)
- XRCC4 (X-ray repair cross complementing 4)
- ZBTB42 (zinc finger and BTB domain containing 42)
- ZFP57 (ZFP57 zinc finger protein)
- ZNF865 (zinc finger protein 865)

Study: PMC9133742
